Organism: Homo sapiens
Source: Enrichr library ClinVar 2025
Set type: genes associated with a disease
Resource: https://www.ncbi.nlm.nih.gov/clinvar/

Genes (49):
- ACTC1 (actin alpha cardiac muscle 1)
- ACTN2 (actinin alpha 2)
- ANKRD1 (ankyrin repeat domain 1)
- BAG3 (BAG cochaperone 3)
- CEP85L (centrosomal protein 85L)
- CHRM2 (cholinergic receptor muscarinic 2)
- CRYAB (crystallin alpha B)
- CSRP3 (cysteine and glycine rich protein 3)
- CTF1 (cardiotrophin 1)
- DES (desmin)
- DMD (dystrophin)
- DNAAF3 (dynein axonemal assembly factor 3)
- DSC3 (desmocollin 3)
- DSG2 (desmoglein 2)
- DSPP (dentin sialophosphoprotein)
- DTNA (dystrobrevin alpha)
- EYA4 (EYA transcriptional coactivator and phosphatase 4)
- FKTN (fukutin)
- FLNC (filamin C)
- GATAD1 (GATA zinc finger domain containing 1)
- LAMA4 (laminin subunit alpha 4)
- LDB3 (LIM domain binding 3)
- LMNA (lamin A/C)
- LRRC10 (leucine rich repeat containing 10)
- MYBPC3 (myosin binding protein C3)
- MYH6 (myosin heavy chain 6)
- MYH7 (myosin heavy chain 7)
- MYLK2 (myosin light chain kinase 2)
- MYPN (myopalladin)
- NEXN (nexilin F-actin binding protein)
- PKP2 (plakophilin 2)
- PLEKHM2 (pleckstrin homology and RUN domain containing M2)
- PLN (phospholamban)
- PMS2 (PMS1 homolog 2, mismatch repair system component)
- PSEN1 (presenilin 1)
- PSEN2 (presenilin 2)
- RBM20 (RNA binding motif protein 20)
- RNASE3 (ribonuclease A family member 3)
- RYR2 (ryanodine receptor 2)
- SCN5A (sodium voltage-gated channel alpha subunit 5)
- SDHA (succinate dehydrogenase complex flavoprotein subunit A)
- SGCD (sarcoglycan delta)
- TAFAZZIN (tafazzin, phospholipid-lysophospholipid transacylase)
- TMPO (thymopoietin)
- TNNI3 (troponin I3, cardiac type)
- TNNT2 (troponin T2, cardiac type)
- TPM1 (tropomyosin 1)
- TTR (transthyretin)
- VCL (vinculin)

Gene set: DILATED CARDIOMYOPATHY
